Organism: Danio rerio
Source: Alliance of Genome Resources disease annotations
Evidence codes: IEA electronic annotation

Associated genes (1):
- wdr81 (WD repeat domain 81): implicated via orthology, IEA based on WDR81 (Hsa)

Disease: cerebellar ataxia, impaired intellectual development, and dysequilibrium syndrome 2
A cerebellar ataxia, impaired intellectual development, and dysequilibrium syndrome that has material basis in homozygous mutation in the WDR81 gene on chromosome 17p13.3.
Identifier: DOID:0070557
Synonyms: CAMRQ2; CAMRQ syndrome 2; cerebellar ataxia and mental retardation with or without quadrupedal locomotion 2; CEREBELLAR ATAXIA, INTELLECTUAL DISABILITY, AND DYSEQUILIBRIUM SYNDROME 2; cerebellar ataxia, mental retardation, and disequilibrium syndrome 2; cerebellar ataxia, mental retardation, and dysequilibrium syndrome 2
Parent terms: is a cerebellar ataxia, impaired intellectual development, and dysequilibrium syndrome
